Organism: Saccharomyces cerevisiae S288C
Source: Saccharomyces Genome Database phenotype annotations

Genes whose perturbation gives this phenotype (9):
- ALY1 (Aly1p): null, classical genetics, a-factor (5μM), delayed ligand-induced turnover of the Ste3p receptor in cells of the null mutant treated with a-fac PMID:38809589
- ALY2 (Aly2p): null, classical genetics, a-factor (5μM), delayed ligand-induced turnover of the Ste3p receptor in cells of the null mutant treated with a-fac PMID:38809589
- AIM21 (Aim21p): null, classical genetics, methionine-rich media, delayed internalization of the Mup1p transporter in the presence of methionine PMID:28706108
- SAC1 (phosphatidylinositol-3-phosphatase SAC1): null, classical genetics, late endocytic defect PMID:15634212; null, classical genetics PMID:17392273
- TDA2 (Tda2p): null, classical genetics, methionine-rich media, delayed internalization of the Mup1p transporter in the presence of methionine PMID:28706108
- PDI1 (protein disulfide isomerase PDI1): conditional, classical genetics, elevated temperature (30°C), growth of the mutant is reduced but not eliminated PMID:19233841
- GYP7 (GTPase-activating protein GYP7): null, classical genetics, delay in the delivery of the plasma membrane localized methionine transporter Mup1 to the vacuole in PMID:38536036
- CCZ1 (Ccz1p): null, classical genetics, severe delay in fluid-phase endocytosis, as assayed using FM4-64; fluorescence signal indicative of  PMID:11069774
- LDB19 (Ldb19p): null, classical genetics, a-factor (5μM), delayed ligand-induced turnover of the Ste3p receptor in cells of the null mutant treated with a-fac PMID:38809589

Phenotype: endocytosis: delayed
The uptake and delivery of external materials or membrane constituents by the invagination of a small region of the plasma membrane to form a new membrane-bounded vesicle.
